Organism: Homo sapiens
Source: ENCODE eCLIP, as collected in the RBP Gene Set Collection v1.0 (part 1 of 2)
Content: genes whose RNA carries reproducible eCLIP peaks of the protein in the named cell line

Bound RNAs (5756):
SPATA13, PBRM1, NCSTN, NES, RABGGTB, DNAJC11, BRD4, CIRBP, TMEM147, UBXN6, ALS2, MED10, LRRC8D, ENO3, ZNF286A, PGAM5, CHD4, MAN1B1, RPL38, UBE2D3, ZNF236, CLSTN1, CFLAR, ZFAND1, SCARB1,
PPP1R37, FURIN, WASH9P, EARS2, OGA, STX18, MRPS11, SMAD4, QARS1, TTC23, RTN4, ZNF8-ERVK3-1, PTCH1, PTGES3L-AARSD1, RAP1GAP, JMJD7, WDR55, DDX55, ACSL3, FXR2, FTSJ3, CNTROB, CDCA7, ZSWIM8, TMEM141,
ABR, ASCC2, RPLP2, TUBA5P, UNKL, ABTB2, TCEA3, ID2, TMED4, HEG1, SETD1A, PDS5A, DAPK1, EZR, FAM120A, IBTK, SLC26A1, MPP3, STXBP2, PRIMA1, SNRPE, SLC25A28, LAMC1, IFT88, HIP1R,
FLOT2, VPS28, AMMECR1L, HSPG2, HLF, MAST3, MXD3, VPS11, CSK, RPS5, MAT2A, SLC25A33, SNHG3, PSMC5, ARHGAP4, EEF1A1, METAP1D, CASP10, MON2, TP53BP2, ZNF48, LINC02609, KPNA3, RNF126, DHX9,
GATAD2A, PHKB, MAP2K7, UBE2E3, MSL1, CITED2, LRRFIP1, MSH5, AFG3L1P, GYS1, GPR107, CDKN2AIP, ITIH3, ACTR1A, MAP4K3, ZDHHC4, MRPS21, MSH6, TMCO6, FHOD1, TOLLIP, TEX261, QTRT1, MAPK13, DHX35,
NPTN, RELA, LARP4B, SMG5, VPS51, MICE, SH3BP2, SLC35B3, EIF4A3, TRAF3, SET, UNC13B, WDR33, ANKMY1, FAM111A, TARS2, CCNT1, WDR45B, SBNO1, PDXK, DENND5A, POMGNT1, EIF4B, SH3GLB2, DPP4,
PTCD3, MARF1, PIPOX, MRPS7, BTBD1, AMD1, RPS12, CAMTA2, CENPX, HAUS5, NOL12, CD74, RPSA, FBXL5, ITIH2, USP39, RSRP1, CAST, STK11IP, NDRG3, SHROOM1, CUL3, KRT19, DRG2, CZIB,
POLRMT, PROSER3, AGAP3, SND1, ANKRD11, IL17RE, DGKK, RASGRF2, CYBC1, EME1, ZMYM4, PSAT1, DCTN1, STK35, PAH, PLXND1, BCS1L, VAV2, SMOX, SLC9B2, SRSF5, TTC28, EIF1, ARL6IP1, WSB1,
DOCK5, TGFBR3, LPCAT4, SCFD1, SLC25A1, ZNF780B, BRD7, SLC46A1, NAP1L4, PREP, TOMM40, XPC, BNIP3, FBXO21, MRPL33, BRPF1, RRP9, IFITM3, ASPH, SPEN, MRPL19, DNAJB14, CYB5A, NDUFAF6, CASC3,
TBL1XR1, KXD1, UQCRC1, RUSC1, SGPL1, FAM20C, HMGXB4, ATP6V1A, UFM1, CCT7, POLR3A, ARL16, VAMP2, CRTC2, PNPLA8, BST2, SUCLA2, HEPACAM, WDR82, SCAP, JUP, PLSCR1, LRP1, ATR, LIG3,
APOC4-APOC2, TATDN2, MED4, RPL23A, CNKSR1, ZC3H7A, GGA2, MBNL1, CSE1L, MRTO4, PRPSAP1, DHPS, ZMAT3, HMGXB3, GLUL, CLOCK, ZNF33B, LMAN1, ANLN, COPB2, CTU2, GCAT, DDB2, ANKRD46, PHF14,
GLYCTK, PLCB3, PLOD3, TMEM132A, SRRM1, PRDX5, SLC9A8, TGIF2, WRN, TGFBR2, U2AF2, SH3GLB1, AAK1, SERINC5, CLCN2, CDAN1, AGO2, ANKMY2, MARCHF5, NDUFA10, ZNF511-PRAP1, ARCN1, TYW5, TRIM33, RNF41,
LYAR, DDX46, DYNLL1, DGLUCY, SLC9D1, INTS10, CNOT11, NOL4L, CORO7, NEDD4L, YAP1, MAN2C1, ITGB1BP1, ATP13A3, MIER1, MRPS34, FAM169A, TPD52L2, TMEM33, BPIFB2, DDX1, GPX4, NFX1, BORCS8, LTAP1,
AGPAT3, ESS2, MKLN1, PDHB, METTL3, HES6, EFEMP2, DNPEP, TOPBP1, PPT2-EGFL8, NFIA, MFF, STMN3, RERE, RRP12, CRKL, ANKRD16, CHEK2, ERICH1, DEAF1, HSD17B12, HNRNPUL2, LETM1, CDCA2, ERF,
NTAN1, RBBP9, DUSP12, THOC5, SEL1L, BORCS8-MEF2B, OSBPL11, MICU2, VEZF1, FILIP1L, PMS1, PPME1, PHF10, FREM1, GSPT1, ESYT1, EEF2, ABCF1, HDAC2, LEO1, TEP1, POLR2F, MBOAT7, RPL35, WIPI1,
RACK1, LNPK, TCHP, NIPBL, PLEKHG3, GGA3, CROCCP2, TPM4, FLII, NDUFB1, SF3A2, UGP2, CYP4F3, PHF3, POLR2C, RBM17, SLC22A3, NSUN5, RNF10, TMEM256, ACACA, EIF6, TATDN1, GLMP, PIAS1,
NSUN4, ZFP91, NUP42, UBR3, FIS1, ZNF276, MAP4, GDI2, COPS8, ASB6, IFNAR2, ZNRF3, DHX15, SNX5, ZRANB1, DCDC2, CCDC144NL-AS1, AXIN1, TASOR2, SCML1, NUP62, CISD3, CDK16, BPTF, SYNE4,
USP9X, ZC3H13, EMSY, AVL9, KMT2E, MTLN, RRM2B, RBBP4, HGS, DNTTIP1, ATP5F1A, ZNF557, DEPDC1B, PLEKHB1, MYO5C, CDC27, FKBP8, TMEM41A, QPRT, APOA2, USF2, TMEM135, YWHAE, CYP27A1, PTDSS2,
IFFO2, KMT2B, IFT140, SEC16A, LGR5, FRK, SNHG21, KIFC1, IPO4, RNU2-2, WWTR1, ZNF512, MRPL34, NEURL4, RNU4-1, HCN3, DHCR24, LARGE1, TMEM259, COG3, RSKR, SPIDR, TMBIM1, TIMM23B, RRAGB,
ATOX1, LYPLA1, RAB17, PAXX, MIR4695, PHF1, USP40, RTCA, ANXA11, RNU5F-1, SCYL1, PFN1, TACO1, SLC19A1, RBP4, TXLNA, SUPT6H, SCARNA16, ADGRA3, EIF3J, SNRPF, MTCL2, SMARCB1, ARHGEF1, PLEKHG2,
GNAI3, MRM1, APEX1, GPR108, GTF2IRD1, OGT, ZDHHC14, PIGQ, IFT20, OS9, ADAT2, MOCOS, SRSF3, PPP4R3B, ZNF76, SMC3, SRSF7, NPHP3-ACAD11, CHERP, TSLIG3A, DCAF15, SNRPD2, KIF2C, DNAJC16, HES1,
SIRT7, MEAF6, SARNP, PIAS4, MED13, SLC38A5, HDAC5, GNA11, PDCD11, MYO19, NSUN2, ATP1B1, TRIP13, CAPRIN2, MTDH, URGCP-MRPS24, LPP, POLM, SNHG4, SAFB, POLE3, PGD, SLC25A4, GADD45B, POLR1E,
SEC23A, MIR3936HG, SLC39A11, CDC20, SYNJ2, PPP1R35, C1GALT1, NAA20, PHF23, NUP50, FPGS, ZFYVE19, PPFIBP2, TRIM71, RPL7, BZW1, ANKHD1-EIF4EBP3, PSMD13, RNU5D-1, BAZ2A, BTBD3, PPT2, CHST15, EXOC7, C5orf24,
MIER2, MAPK6, AMBRA1, ARHGEF3, KLC1, BCLAF1, UGDH, GPX2, EML4, E2F6, PRKAR1A, GTF2F2, CPSF4, SNRPC, PHKG2, TTC6, DDX41, RAB40C, ZNF354B, TNFRSF10B, CRTC1, DTX2, CHLSN, COQ10B, TUBGCP4,
SAT1, TPR, RPN2, HACD3, MAGED2, TREX2, PPP1R16A, EEF2K, RASSF7, EMC9, CCNB1IP1, MPHOSPH10, IQGAP3, COCH, SLC20A2, SELENOI, ARL2BP, HEXD, CORO7-PAM16, ARIH2, REPS1, KAT2A, HDLBP, PPP2CA, NPAS2,
FXR1, ARRB1, FKBP11, ZNF731P, FCGRT, GGA1, ARHGAP26, SEC24D, DSTYK, XBP1, MICAL3, PTBP1, SF3B3, LGALSL, ZNF696, GANAB, MRPS18B, UNC45A, ELF1, GINS2, OSGEP, SIL1, UBC, ANXA5, MPDU1,
MED25, PRORP, CEP95, OXA1L, DKK1, CAMK2D, COQ4, CBFA2T2, ARFRP1, PPP3CA, TAP1, TMEM182, TNFAIP3, ESRP2, SLC25A42, HSPH1, SDHA, NME3, HNRNPC, SEC24A, ACAD11, PRPSAP2, ZNF440, CCDC86, ATN1,
TSPAN4, SMURF1, MRPL49, DDX11, NDUFS1, UHRF1, LCOR, BRI3BP, PIM1, DHRS1, SIPA1L1, GBF1, RNASEH2A, MLXIP, MYH14, GOLGB1, C20orf204, TUBG2, GIGYF1, TKFC, UBE2D1, NUFIP2, PI4KAP1, MED12, ALG5,
ZNF37BP, APLP2, SNHG17, SPOP, BCL2L12, LRRC24, RAD23B, CDK9, STIM1, PPTC7, SHQ1, CCL20, RPL11, ARHGEF17, COP1, UBE2F, FAM219B, RIPOR1, PRKCSH, PPP1R12C, TRPC4AP, CDK2, RSRC2, KIF20B, DOK4,
EIF4E2, SERPINE1, ADK, CEP72, IPO9, PHLPP1, CPT1B, TMEM39A, CFAP298-TCP10L, EIF5B, XGY2, ACSS2, UQCC2, NADSYN1, BAZ1A, MFSD11, IRF9, AP1B1, STEAP3, ANP32A, HP1BP3, NUDT3, NPRL3, SLC44A4, NHERF1,
MIR6848, GMEB2, OAZ1, RUFY2, JMJD6, EEF1G, GYG1, LPIN2, TULP3, EMC1, TCERG1, PGM2, RSL1D1, ARMC5, SYTL1, SEMA4B, PPP1R8, LARP1, LTBR, CYTH1, MRPL57, GDI1, C2orf42, SURF6, CRK,
OGFOD3, ZNF333, PLOD2, FRA10AC1, MRNIP, DGCR2, TRUB1, KMT2D, LRIF1, NDUFS8, TUBA1C, GTF2H4, LAD1, ZFYVE21, COBLL1, REV1, POLR2A, METTL8, RBCK1, AFP, CCNY, TBC1D17, GOPC, ANKRD52, NTMT1,
SGK2, PRICKLE4, SLC25A19, CASD1, TMEM170A, C2CD5, PRMT9, HNMT, XPO5, ARMH3, DZIP1, PSMC3IP, LGMN, XPR1, KHDC4, CIC, CSTF3, DIS3, EMC8, TBCEL, CPSF7, BRD1, RPS25, PSMB7, ERRFI1,
UBR2, ITFG2, GSN, TCEAL4, DEPDC5, ZC3H11A, ISCU, CWF19L2, UBA3, ZNF512B, SART3, RAB1A, FCHSD2, C4B, PARG, ADCY6, SLC38A3, NPEPPS, ZSCAN29, DNAJC17, ZNF140, NFKBIA, RAB4B-EGLN2, TNFRSF12A, THBS1,
MARK2, PAWR, PPM1G, NEK9, PPAN, PRR4, RGS3, PIP5K1A, DUS1L, EPG5, RBM34, STAMBP, MIR4726, CHD8, ZBTB40-IT1, GTF2I, CRYZ, PIP4K2B, EIF3M, RPLP0, XPO7, CSNK2B, BANF1, RPTOR, BRD3,
CNNM3, KATNBL1, MIR1292, COX8A, FAM234A, SHF, SIAH2, FOXP1, RBIS, PAFAH1B2, ZNF589, PLEKHA7, COX11, SPHK1, SKP2, CENPT, ZNF24, LGALS3BP, SEC61A1, MEGF8, RP9P, NDFIP2, ADH6, EEFSEC, CHAF1A,
CALCOCO2, NCAPD3, SLC25A15, TEAD2, TANC1, TAF4, C3, TMX2, SLC75A1, GTPBP4, CKS2, MORC2, ZDHHC3, MEN1, NEU3, SLC2A4, MIEF1, EYA3, SYNRG, FMO5, FBXO41, MEPCE, MRPS35, RTEL1-TNFRSF6B, RPS9,
ARHGEF16, CLCN7, HELZ2, CDS2, TMEM214, PIGS, FAAP20, OTUD7B, SELENON, NUB1, TOX3, ZFAND2B, CNOT12, CCDC50, ZNF556, YRDC, ZNF219, TUFM, SLC25A13, PRPF38A, PAM16, STARD3, SIPA1L3, STRADA, IL18BP,
RPS3, GAPVD1, EWSR1, SLC39A1, PTCD1, CNOT9, FOXK2, RBM5, MIR17HG, TDP2, COPZ1, MORC4, IDE, TRMT13, EHBP1L1, DCAF11, PITPNB, GORASP2, YBX1, LINC01426, PTK7, UTP6, IQCB1, TALDO1, CDC6,
ATAD2, NCKAP1, HSPA12A, P2RX4, LEMD2, EIF4H, ALAS1, BAG6, NISCH, LENG8, F3, SENP3, TXNRD1, SNAPC3, ARHGEF25, GABPB1-AS1, PLRG1, SRP54, UPF1, MIR636, MATR3, WDR46, LIMD1, EIF3K, NCK2,
MLLT10, FBXO17, ETS2, NSUN3, TUT4, PIGU, TOR1A, RNF13, MACROH2A1, GTF2H3, TAF10, MYH10, LEPROTL1, DRC4, HOXA3, RPL36, SSBP4, NIFK, UMPS, TRIP10, SLC6A6, EI24, HMGN2, LRRC45, RPL41,
TMC6, SINHCAF, DSP, VARS2, NDUFA11, GOLGA4, CIAO3, TAP2, RABL6, PKDCC, USP7, MALAT1, SRSF4, MTMR3, SMARCA2, KDM5D, NT5C3A, FBXL19, FNIP2, CEP170B, NCOA6, SLC47A1, FTH1, FLOT1, FNBP4,
ARID2, WDR91, EPAS1, DOT1L, SUOX, KTN1, DDX19A, PITPNA, PRDX3, UBAP2, KANSL3, YWHAB, LDB1, HEBP1, ITSN1, TAOK1, GTPBP3, RNU6-42P, HMGCR, ATP5F1E, MICALL2, TNPO2, HSD17B11, TUBB, CD2AP,
MHENCR, STIM2, VMA12, EML6, RO60, ALG2, RBAK, ZNF500, MRPL30, PLXNB1, PDAP1, RNU4ATAC, ATP2A2, BRIX1, CYP4F11, CDC42BPB, KLHL22, ACOX2, MAP1LC3B, SS18, GADD45A, UBL5, EZH2, MKRN2, TMEM242,
RPP21, DYRK1B, MICOS13, FAM120B, USP11, STRA6, NUP133, IMPDH2, MIR6821, HNRNPF, ARL5A, NKTR, NCOA1, GALNT2, SEH1L, P3H4, RETREG2, EPRS1, TLE5, PTPN4, INTS11, USP2, MIER3, CLIC1, FBXO7,
TLCD1, APRT, PFAS, PPP1R10, ZDHHC8, FLCN, VPS37C, MRPL3, TXN, ZPR1, TOP1, CASP8AP2, CYB5B, SEPTIN8, DLG5, FBXO9, PICK1, CHMP7, HELZ, MRPL46, NADK2, TUBGCP3, HMGB2, MBNL2, MRPL58,
TUBG1, SMG1, SUSD1, ZNF451, GSTM3, SVIL, STAT3, CEBPZ, PLEKHA6, KIDINS220, CREB1, ASAP3, PHYHD1, LMO7, FOXRED1, RPS29, DDX3X, THTPA, EIF5A, FGFR1, TMEM201, ACACB, DDC, MRPS10, KIAA1191,
CDV3, TRIM47, UBE2Q2P2, HPS5, NREP, PLD1, UBE2L3, ABCC3, NXF1, ROCK2, RGS12, SLC7A1, HMGA1, PA2G4, YBX3, ZNF106, AP3D1, MRPL55, ERN1, UQCRH, CBARP, LMNB1, FARSA, TMEM161A, PARP4,
PSMB10, DRG1, ATP5F1C, GID8, MMADHC, BRAT1, TFG, DNAJC8, PABPC1L, AXIN2, HINT1, MPC1, ZNF292, SMC1A, ELP2, KDM5A, ABLIM1, TIMM17B, TSPAN14, SHPRH, EPHX2, ZNF614, PRC1, APOH, PEX1,
TIMM50, LRSAM1, MAP3K8, PDLIM7, ALDH16A1, YTHDC1, VDAC1, TRAM2, RAPGEF1, KDM4C, MGAT4B, RGS14, GPI, KIF16B, RC3H2, VIL1, ACAP3, ESRRA, EIF2B4, SFXN1, TRIM39-RPP21, PAK1IP1, GET1-SH3BGR, CKB, ZNF778,
HSPD1, MGAT5, CDK11B, HDGF, MTMR12, CENPA, STIP1, TMEM219, ACOT8, RNU6-271P, BMS1P1, HLA-F-AS1, R3HDM4, MRPL14, CCDC107, CCDC9, MSANTD7, DNAJB12, GRTP1, NSFL1C, RALGDS, DHX36, SCNM1, FAHD2A, SUGP2,
PCK2, ASXL1, AKAP1, ZNF511, UNC119, BET1L, WDR62, VTN, DIS3L2, ATP11A, CNOT3, CAP2, SLC26A10P, PTAR1, NRDC, NPIPA1, TOP2A, EIF4G3, NME1, SMC4, TMEM245, ARHGEF40, PSMB1, SERF2, CCDC43,
SUN1, RNU6-13P, ZFC3H1, CMTM7, ATG7, MUL1, ZNF189, UBXN11, GGNBP2, MIR7703, HIPK2, ABCA1, UXT, LRPAP1, GSE1, ELAVL1, DUSP3, SHMT1, G3BP2, BCL2L1, CYP2W1, CDK5RAP2, ZNFX1, TRIB1, SENP6,
XPO6, PKP4, USP35, MAP3K3, MAZ, FBXO5, VAC14, SETMAR, VPS39, MBTPS1, NOL10, FMNL2, ORC3, POLR3H, OTUD6B, TEAD4, PVRIG2P, PPP1R3E, TRAPPC10, TJAP1, MISO1, TPI1, ACTB, PHF12, KDM4B,
SLC29A4, ZNF687, MAST2, RAB11B, ZFAND3, SNHG11, GABRE, SERINC3, SAMD4A, SDF2, MIR939, TMEM94, TNS3, PTPRU, SNX9, CAMKMT, PIDD1, SIRAL1, PCNX4, POP4, SESN1, KDM6B, PPID, PTPN18, TMUB2,
FBL, HM13, PHC3, DNAJB2, POLG2, ZNHIT1, CUL7, EXOSC3, CELSR3, ZNF410, ZFAND2A, WASH3P, ZMYM3, SERINC2, ABCC6, POLD4, PMF1-BGLAP, EIF4G1, MTERF1, SRSF11, MLXIPL, STK24, SLC25A29, NDUFA3, EEPD1,
ZNF224, HJURP, PGGHG, IFNAR2-IL10RB, DIMT1, FN3KRP, STX4, ITGAE, CASP9, SARS2, G6PD, COG1, RCCD1, KDM3A, RAB10, AP1G2, OARD1, BECN1, NR2F6, ARMC6, SHPK, PIGH, ARRDC1, RPS6KA4, SNX22,
PLPPR1, TAFAZZIN, KPNA6, COX4I1, PIK3R2, POLE4, JAK1, SAP18, TRIOBP, KDM1A, TIMELESS, GOSR1, SEMA7A, THAP5, C1orf220, FKBP1A, HGD, FTCD, PXMP2, CIP2A, LPIN3, FIRRE, CCT6A, RPL28, MFN2,
WDR27, MCEE, MNX1, CNKSR3, NMRAL1, PTPMT1, MRRF, ABHD12, ZMYM6, VMP1, DDX42, TMEM183A, AZIN1, ARPC4-TTLL3, SMARCD1, CFAP20, TAB1, RFT1, FAN1, KDM6A, MVP, CCNP, SRP19, RPL7A, MAN2B1,
LINC01355, UCKL1, DELE1, SFXN2, TOP2B, IVNS1ABP, CHD7, TIGAR, VKORC1, PDSS1, SPATA20, C1orf35, RPL9, PPP2R1B, NOL7, WDR59, USP19, HIPK1, ZNF326, FASTK, F5, DOCK4, NFATC3, SMG7, ZNF484,
UBE2Q2, UFD1, SELENOS, DMTF1, CARS2, PREB, METTL4, RING1, ANKRD54, CAPN1, ARHGAP18, SNAP47, CCNB2, YTHDF1, HDHD3, CCDC47, ZNF84, RRP36, NDRG2, USP36, CIB1, UXS1, UBE2Z, LDHA, EIF2B1,
ATXN1, PAPOLA, PGAM1, SNX6, G3BP1, ATP5ME, TCF12, GMPPB, DGKD, GAPDH, CARD10, LASP1, PRAG1, LIAS, PLCD3, CDK18, BIRC6, PARP1, SFT2D1, NICN1, POLD1, MED17, SOCS7, HGFAC, NAXD,
AFMID, RPS27, CPSF6, DCXR, ARIH1, CFL1, DNAJA1, EIF2AK4, RHOT1, MIR6785, ZBTB38, MAPK14, THOP1, GRB14, MAN1A1, RPLP1, EIF5, LINC-PINT, ABHD13, CTSA, LMAN2, FAU, EGFL8, MTA2, INTS15,
CES2, SEC23IP, NUP58, RUSC2, RANGAP1, PRELID1, CDKAL1, TMEM150A, POLR2L, UBE2Q1, BCKDK, FXYD2, TMEM205, KEAP1, ZNF81, RAB5B, TMEM18, IMP4, SLC25A6, DENR, SLC25A38, PLEKHM2, BRD8, RPS17, WDR36,
WWP1, GET4, KDM7A, DENND6A, RNF103-CHMP3, TMSB10, ALDH18A1, RELL2, SCAF1, CDC123, ACSL5, USP13, ANAPC1, TMEM39B, FOXRED2, POM121C, GLOD4, CMIP, TRAF7, SMU1, PEBP1, IST1, ADAM9, ZMYM2, NUTF2,
SREK1, UBR5, TGIF2-RAB5IF, MRFAP1, DCUN1D2, NIPSNAP1, JADE2, RN7SKP70, NBR1, TFRC, ZMYND19, SEC62, SMAD3, MAEA, HMGB1, RPS8, UHRF2, RUFY1, SDF2L1, STARD7, NXN, TYK2, PKN3, ZNF747, GLUD1,
MFSD12, MORF4L1, PRKD3, ABAT, ASGR1, SLC23A1, UBE3D, TACC3, STK25, INPPL1, MVD, LAMTOR4, FAAH, SLC12A7, GTSE1, NAB2, CTNNBL1, ZNF195, PTBP2, FAH, IL32, WBP2, CSNK1G2, CCNK, DUSP11,
ANKHD1, NCKIPSD, CYC1, DYNC1H1, CCDC82, ZFP91-CNTF, PTTG1IP, TIMM44, YARS1, OSER1, C1orf122, TNIP2, TMEM134, TRRAP, SHB, EXOC3, MAPK1IP1L, TRAF4, EIF2D, LRP4, RNF114, ERCC1, ARRB2, HSPE1-MOB4, PPRC1,
MROH6, NOL6, AHR, ARHGEF10L, PRELID3B, PSME3IP1, GLRX3, FUBP3, SP100, BUB1B, SPIRE2, RAB11B-AS1, HARS1, RBM42, STRIP1, HGH1, KLHL20, PRPF31, RPL30, CD99, MVK, FBXO31, DTYMK, ZHX1, RPL35A,
TPST2, SLC66A2, MPHOSPH6, HECTD3, MGRN1, RAD54L, MIR6727, ADAR, MKKS, SETDB2, CTNNAL1, DCTN4, EDRF1, UBE2N, HS6ST1, MIX23, CLN6, ALDH2, CUTA, ODC1, PCCA, MESD, CYTH2, JMJD1C, XAB2,
FCHO2, PCGF5, MYO1B, CREBZF, RPIA, DHDDS, INF2, CENPV, CHMP5, IRAK1, TET1, BCL2L2-PABPN1, ARMCX3, PFKL, ALDH3A2, PHLDB3, CPNE1, AUH, RNU5E-4P, ABCB10, GTF3C3, KRI1, PANK2, ZDHHC6, GOLGA3,
NDUFA6, CAPNS1, MPV17, TPP2, FBXL6, MTRR, MCM8, ESYT2, COG4, NDUFS2, LINC01348, CDC45, FNIP1, NOP14, HOOK2, TBL2, YWHAZ, SERBP1, MVB12B, ABHD16A, PRDX1, PVR, SH3PXD2A, DAZAP1, EEF1E1-BLOC1S5,
MBD6, DXO, TMEM222, NUP205, VPS52, PGAP6, SLC6A14, STT3B, RPL15, GCN1, WARS2-AS1, EP400P1, NAE1, AHSG, SCAMP2, URM1, TMEM175, ZSCAN25, SNHG12, KMT2C, PRR12, SMLR1, PSMD6, MOGAT3, ID3,
GTF2F1, RPL13, SCRIB, SRP9, ASAP1, PEDS1-UBE2V1, SPAG4, SDHB, ALDOA, HADHA, ZNF721, CALM1, PPP1R21, RAPGEFL1, LIG1, DBNL, MRPS18A, ZNF787, FOXA2, RPL26, CCDC102B, TBX3, NR1H2, NCBP1, RABGGTA,
RPS20, GSTO1, MIF, ATP13A1, RESF1, CCT5, NCOA5, CTDP1, CNPY2, TPTEP2-CSNK1E, SLC16A3, SEPTIN2, ADM, ARHGEF18, UBE2C, CDKN1A, RPL21, PELP1, PLXNB2, NAGLU, ADNP, HCFC2, CAPN7, ARHGEF2, SCAF11,
RNF44, SULT1A2, ZNF148, VMA21, TENT5A, RAPGEF6, BSDC1, SPTAN1, RLF, KIF9-AS1, THYN1, NR6A1, POLR2B, TTYH3, SLC35E2B, HSD17B4, INAVA, RAB5C, LAPTM4A, TRIM38, NACA, INO80B-WBP1, BLOC1S5-TXNDC5, OSTC, AP2A1,
ILF3, DERL1, CDC42EP1, GSDMD, SENP3-EIF4A1, RPL5, HSPA4, SOD2, DDRGK1, MATCAP1, IRF1, KIF1C, AK4, SCYL2, RPS23, RECQL5, OXSR1, TMEM276, ZBTB17, PLEKHJ1, CXADR, NUP160, BCAM, RALGPS1, PISD,
ECHS1, CEP85, RCHY1, UCHL3, AHSA2P, TRIM13, CEP250, SLC26A6, NDST1, NPAT, USP32, HUWE1, WWP2, MPG, ORC6, RPAIN, NOP53, KIF13B, KCTD10, NOAZFP, STRIP2, ANKZF1, FOXA1, TSR1, TMEM64,
EXOC3L4, RNF213, MIA2, TRABD, PHACTR4, VWA1, MCRS1, HIBCH, ACSS3, DUSP9, E4F1, AKIRIN2, PRP4K, SLC23A2, ATP5MC1, CNNM1, ANKH, DNMT1, DMTN, SRP54-AS1, SNRNP40, PWWP3A, MAP2K3, TENT2, TNFRSF19,
MRTFB, ARF1, JMJD8, PSMA3-AS1, UPF3A, SDF4, TDP1, LPGAT1, MTR, SIRT5, PYCR3, PRKCA, LUC7L, DNAJC9, ORC4, CTNNA1, RGL2, SF3A3, SFXN4, ZMIZ2, USP6NL, ZNF561, PM20D2, SEMA6B, TET3,
RNASEK, PSME1, PARP10, AGRN, NDRG1, PSAP, PRXL2A, HS1BP3, EFL1, CLEC16A, AURKAIP1, STX10, PHC1, ARFGAP2, LRRC59, CREBBP, GK, AIP, KIAA0930, PNPLA3, RBM25, CEBPZOS, KHNYN, STXBP4, ABCB6,
SMAD7, MRPL18, SLC35D2, MIR194-2HG, MAD1L1, NUDT5, FBXW11, IDI1, SDHAP4, YEATS2, PTPRF, SPDYA, METRN, OGG1, XRCC5, KDELR1, FRS3, FIBP, CD46, PRKCZ, IDH1, SNRPG, PQBP1, TMTC4, SPSB3,
PRPF39, ATM, PROSER1, FBF1, SNAPC1, LPCAT1, SLC35H1, DEDD2, SUMO2, INTS3, PHPT1, CTPS1, RICTOR, PPP2R5E, OCRL, SEC22C, CORO1C, P4HB, TM9SF4, PSMA1, ACO2, GATA4, UCK1, CNP, GPAT4,
ARHGAP17, PNO1, SULT1A1, FTSJ1, SORBS1, KLF3, LMNA, BAZ1B, ATG16L2, GINS1, PSMC1, MYL12A, ATG9A, SNX1, VPS9D1, SNX17, AHCYL1, ZNF74, MTHFD1, DNAJA2, PRR3, DDX47, WDR11, STK26, ZNF783,
ZWINT, TRIT1, RB1, TMEM263, DCP2, SEMA4C, DPY30, PPCS, ADISSP, ZFAND5, NUMB, THOC6, DDX49, WDFY3, PANK3, AOPEP, IL1R1, YKT6, ERGIC1, SMPD4, DHX30, DCP1B, SECISBP2, SCRN1, SS18L1,
ACYP2, PKD1P3, HNRNPD, ZNF767P, COQ8B, FASTKD4, ENPP1, ARPC3, MPV17L, ELOC, GSAP, CNBP, PTS, IMMT, CSNK2A1, CRYZL2P-SEC16B, RETREG3, NGDN, RHOBTB1, PPAN-P2RY11, PIK3C2A, GABARAP, ZBTB11, IL17RC, HUS1,
CHDH, POLD2, MMS22L, RPS19BP1, SLC71A1, MIB1, TFAM, GOLGA1, PAXIP1, SNURF, MYO9B, VBP1, ERCC3, PPP1CC, NFYC, BRF1, ALOX12P2, API5, SLC2A4RG, YTHDF3, NRIP1, MAPK8IP3, LAMB1, CYRIB, ZNF304,
HAUS6, G6PC3, SLC30A7, PPP4C, NDUFA9, DGCR8, ENC1, RPS3A, GORASP1, WAC, GATD1, NPHP4, TM4SF5, CCDC137, ZNF606, PDCD2, CDKN1B, FKBP10, RCN3, KHK, SNTB1, ATXN2, CIAO2B, FBLIM1, ACAA1,
PRR14, PRPF18, LSM7, SREBF1, UNC50, PEDS1, TSPAN3, IGDCC3, RELN, ZC3H7B, ILK, MYL6, RARS2, GPT2, CENATAC, CHFR, SON, RNF25, CASC19, TCIRG1, PCYT1A, SLC38A12, PSMF1, FZR1, WDR26,
LARS2, ZNF275, GGT7, SMOC1, CUX1, QKI, UBXN2B, CDHR2, SNHG6, KCTD3, UBAP1, NELFE, MAT1A, DESI1, PLXNA3, TBCD, PPIB, TP53, COASY, KANK4, PNPLA6, EIF2AK2, DOCK1, DENND4A, ZNF692,
EPB41L5, TBC1D9B, ADSL, CUL1, BTF3L4, MADD, NAP1L1, RMND5B, RNF2, NHSL3, OTUB1, COL9A2, MCM4, DVL1, LMF2, TMX1, OAF, HEATR6, CBLC, PPP4R1, NFS1, MAP3K4, PPARGC1A, ZFP36, MAP4K5,
TGFBI, GOLGA2, MTMR11, RCBTB1, MYOM3, RPL17, GAS2, CERCAM, CLPTM1, CDC16, DHX34, COX6C, GNPNAT1, PRR13, CNIH1, ZCCHC2, DUT, NAT9, SURF4, TTC3, FOXM1, XPO1, SNHG8, XPOT, GNB1,
TNPO3, CCN2, HNRNPA1, SLC6A8, ASB3, HBS1L, POMT2, SPINDOC, BAHD1, CBS, SNRNP200, SSUH2, U2, TRIM8, NR2F1, INTS4, DDX54, KIFC3, ERP29, RPS10-NUDT3, NFE2L2, NR2C1, TLE3, LDAH, UQCRQ,
SNRPB, SPICE1-CFAP44, AKAP10, ENTR1, KPNA2, CCDC71, ZBTB7B, ZNF706, MDM4, UBTF, POLR2E, TSR3, POLR3B, DSN1, ARNT, TEX2, NHSL1, RBFADN, PARP12, KLHL21, PNKD, PLEKHB2, CFL2, GLDC, COMTD1,
GEMIN8, RNU5E-1, MIR3605, ENO1, GADD45GIP1, SPNS1, ITFG1, PARVA, CERS2, UBAC2, SKIC8, LONP2, MAFG, DRAM2, NBEAL2, SRPRA, SLC19A2, SLC16A1-AS1, NDUFA13, USP31, JPT2, ERBB3, PRRC2A, CSAD, HPD,
GMPPA, MRPS16, TAPBPL, MED6, SF3B1, SNHG32, SLC16A13, RPS6KB2, LINC02008, OSBPL9, SNRNP27, ASB7, SNRNP70, SKA3, ATP2A1, TMEM50B, YIPF3, TRMT1, MAP2K4, MMP15, METTL17, PAF1, RFNG, MTFR1L, PARK7,
PPM1H, C18orf32, ADSS2, MEMO1, PNPLA2, AKAP9, STAT6, GEMIN2, TPRA1, CD151, MCCC2, MTG2, IPO13, RBM4, PPP2R3C, SLC15A4, MRPL20, IDH3G, KYNU, STRN4, ZNF254, SNAPC5, C5, ARFGEF2, ACIN1,
BCOR, PCNX3, SMAD2, SEPTIN9, SELENOP, ARPC2, PHKA2, POLR1A, MOV10, HNRNPK, ALG11, PRKAA2, ZNF564, PRPF8, CLINT1, ABCD1, KLC2, CA5A, PNKP, EHMT1, TM9SF2, ZSCAN26, MTMR14, RFC4, SYNCRIP,
EMC1-AS1, CCDC88A, RBMX, ZC3H14, RNU5E-6P, LY6G5B, ETV4, SPAG5, ENTPD5, ALDH4A1, CC2D1A, ELOVL5, DCTN5, CHEK1, SRF, FARP2, EMC6, ITPKA, SLC43A1, PDHX, ZNF317, MREG, PITHD1, RBAK-RBAKDN, LRCH4,
ATP9A, OLA1, RAD54L2, ATP2C1, CD63, SEMA3B, CCHCR1, PTGES3, PGC, ARID3A, SOX18, ASH1L, C6orf136, SAMD4B, BPNT2, SERPINA7, MIA3, TAPT1, ZNF33A, TDG, LINC00174, RMND1, KCMF1, CHKA, PUM3,
MROH1, NRAS, ELP6, ELMOD3, U2SURP, TTLL4, TPCN1, PCGF2, HEATR1, SHARPIN, COX5B, SCRN2, ATXN7L3, ANXA4, EIF3D, CHMP4B, MTRF1L, MPZ, MIR6886, PSMD14, SLBP, CAPZA1, SUZ12P1, CNTRL, DBI,
ELOB, NPR2, NSMCE4A, HGSNAT, ABCA2, TLE1, HNF1A, ATP6V0D1, EIF2B5, DAXX, MBTD1, DENND2B, CARD8, SZRD1, EVC, CENPO, FBXO42, SLC2A11, MFHAS1, OSGIN1, TXNDC5, MGST3, CNN3, FASN, ST13,
DGAT1, AHCTF1, MRPL17, SLCO2B1, SLC7A6OS, CHPT1, FOXJ3, CDK11A, PATL1, HDGFL2, ZNF286A-TBC1D26, DTX2P1, ZZZ3, PIH1D1, TFB1M, CIAO1, FAT1, SLC29A1, PRKRA, TBC1D14, APOC2, RPS6KA1, PPIL4, PLPP3, PTPN1,
ZNF875, SEC24C, MIR6824, PUM2, ULK1, C6orf62, ACBD4, MRPL42, TMF1, TRA2A, PDK2, LRP5, ATRN, RXRB, UNC13D, AP1G1, CNN2, FRMD3, SF3A1, RALGPS2, ASPHD1, LAP3, TIMM9, ABCB1, SPOUT1,
ATG3, NUP188, AP3S2, MRPL28, SLX4, RHOBTB3, ETFA, H3-3B, SNHG20, SRGAP2, SMC5, IDH3A, SORD2P, SUPT5H, EHBP1, SSBP3, RNF7, DPM1, MAPK3, RALY, HSP90B1, PRDX6, ANGPTL8, KDM5C, PLAGL2,
AHI1, SDHAP3, ELK4, F11, POM121, KRABD3, OTUD4, GPAA1, OSBPL7, SBNO2, MTHFSD, CSRP1, EDEM2, UBALD2, NAV2, TRIM15, BRWD1, GTPBP6, CCDC57, MICALL1, COL27A1, PTMS, PROC, TTC28-AS1, DOCK6,
SUCLG2, PTCH2, PMPCB, NDUFV3, LARP4, DTX3, SLC38A7, NAA25, SCD, POLR3E, IKBKG, ZGPAT, MIGA2, CANX, CYGB, ANXA7, SPATA2, CRELD2, B3GALNT2, PCNX1, MXD4, ARHGAP1, ZMIZ1, ATG13, ASMTL,
LHFPL2, SIRAL2, PHC2, IL4R, RPA1, FOXN2, TTC39B, STRAP, BPHL, MIB2, DDX39A, RGL3, SHANK2, SLC25A39, FBXL4, PLD2, ACAD9, TTYH1, ARID1B, STX16-NPEPL1, MGST1, GOLIM4, DIDO1, NUP153, SRM,
MOAP1, TMEM63B, KIF18B, GNPDA1, GRWD1, FGG, RAB24, MTA1, RCC1L, RPL36AL, ACSL1, DBN1, ATP5PO, SMAD5, RNF40, GMPR2, CASP2, SORD, CCNYL1, MAGED1, MXD1, USP37, RFC2, DCP1A, FUBP1,
AGFG2, UQCC1, ZNF559-ZNF177, DDX6, PWWP2A, MTMR2, FBLN1, ARL6IP4, MTIF2, TK2, LGALS8, UIMC1, PRELID3A, ATAD3B, ZNF12, OTULIN, CAPN3, PPP2R3B, SNORD19, KMT2A, FHIP1B, GCC2, BMS1, GPR35, BIRC5,
MDN1, TADA3, FLNA, C15orf40, SLC2A6, RBM14, BYSL, RPL6, TCF7L2, FAM193A, PACSIN3, NAA30, BCAR1, C19orf48P, COG7, HEXA, ZC3H15, RIPK4, MRPS9, RBM38, RPL17-C18orf32, LGR4, FBXO11, CLMN, FADS3,
AP2A2, TBCB, KAT6A, PUS10, ZKSCAN8, TMX3, APOA1, TESK1, ZNF69, GRAMD1A, HNRNPH1, MYSM1, MUTYH, DDX12P, ZNF598, ALG1, TBC1D9, PPIG, ILF2, ARHGAP27, RDH13, PIKFYVE, BMS1P20, MAMSTR, AAMP,
POMK, EMG1, MLH1, MSRB1, POLGARF, UQCR11, CHMP4A, UBE3C, BTAF1, SUPV3L1, PRKAB1, ADAT3, CUL5, NAA10, AARS2, PRKAR1B, TICRR, KANSL1, PBX2, RPL32, FBH1, TXLNGY, NAT14, ITGA6, IGF2,
HNRNPM, NAAA, THRAP3, ECI1, KLHL17, STOML2, NARS1, RAB22A, ZNF780A, TGOLN2, SLC38A10, SLC39A7, CABIN1, FCSK, UBE2G2, TIAL1, TSEN54, CEP43, TBL3, KIFC2, CDK5RAP3, TMEM120B, SSB, ATF7IP2, CRY2,
FRMD8, TK1, BEND7, SLC39A4, RPL10, GMCL1, SRSF2, LUC7L2, CPSF1, GRPEL1, SPG7, CALM2, NDE1, CWC22, CNEP1R1, CTNNBIP1, TRAM1, YIF1B, ZFP90, MYD88, DDX52, BMP1, UBXN7, SLC35F5, HEATR3

RNA-binding protein and cell line: PRPF8 HepG2
